Organism: Homo sapiens
Source: GTRD 20.06 (part 1 of 2)
Method: at least one ChIP-seq meta-cluster of the factor in the promoter, -1000 to +100 bp from the transcription start site

Bound genes (4976):
TXNDC9, AZIN1, KCNG3, TANK, AL732314.6, AC017083.1, LOC105371240, AC083880.1, SOS1, RAB6C, ARL6IP1, BDH1, MYO7A, LRRN3, ETS2, OXTR, COPS5, CBFA2T3, ENSG00000261439, RPS6KA2, MICB, NOL8, RBM14, MIRLET7I, WWTR1-AS1,
MRPS5, UTP23, CASP7, ENSG00000272172, ENSG00000276718, AL357078.1, TM2D3, GNLY, TMPRSS11F, ANKRD28, NAALADL2, AC099524.1, MHENCR, EIF3E, DUSP1, MLST8, ABCA3, PRRG2, ENSG00000256632, AC132872.1, CACNB2, AC093503.1, CSAD, ENSG00000259132, PPRC1,
RCC2, NES, ZNF862, MAGOH-DT, AP1G2, LOC101927822, HSPA2-AS1, MAT2A, ZNF461, ZBTB34, RPP25L, GREB1, BICDL1, SNX30-DT, NDUFS3, HACE1, SOX2, B4GALT4, TIMM29, GCC2, RNF150, SPRTN, LOC115308161, TLE1, ZNF35,
ENSG00000283352, OTUD3, FXYD3, GARS1, LITAF, RPL27, LRRC37A3, NUTM2A-AS1, CACNG2, ZNF195, USB1, PTPA, ZNF843, PRKAB1-AS1, MPDU1-AS1, ATAD1, PTMS, CDCA4, ENSG00000241146, POLR1H, TMEM68, LOC124906195, PRPF6, RN7SL382P, PPM1A,
PDXP, TUBA4A, VPS52, E2F3, ENSG00000175170, RHOT2, AC122694.1, AC121761.2, WWP1-AS1, TPM1, SETDB1, TBC1D9, ATG5, MIR4767, DMPK, MAZ, KCNQ2, SIX3-AS1, RPGRIP1L, AC093904.1, FBXL2, DKKL1, ZMYM3, ZNF221, NAP1L1,
VSTM2L, FSTL3, FNDC5, GIPC1, ENSG00000230157, NOL4L, ENSG00000273904, SLC22A23, RARS1, RHBDF1, ZNF623, OTULIN-DT, SAP30, FER, ENSG00000269859, SRC, ELOVL7, BBS10, ENSG00000245281, NMNAT1, ZSWIM4, OVGP1, CDCA5, RHOB, TRAM2,
SGF29, LIFR, HGFAC, SLC9A4, LMAN2, GRB7, EIF1B, ATG4B, ACTR1B, SCRN2, ARL3, ENSG00000260742, SNTB2, ARID3A, FOXI1, ENSG00000271855, ENSG00000276210, CCT8, AC120498.9, AC008443.4, HCFC1R1, FBXW5, WRAP53, FRS3, MAST3,
ENSG00000228327, UBA5, GATA6, RBM38, ENSG00000245750, E2F1, C11orf68, CDK19, ZNF652, RBM45, PRDM6-AS1, CERS5, AP003419.3, CEBPB, LSM11, PER2, ZNF280D, ENSG00000253553, LINC00680, PSMD13, KCTD10, PTPRU, LINC00960, ENSG00000237126, NDUFA13,
FEM1B, CCZ1, ACHE, ENSG00000281126, PEG10, PSENEN, ACTB, STX6, HTT, TSEN15, MAP3K1, AURKAIP1, ACIN1, OGFOD2, ENSG00000258017, SLC30A6, ENSG00000221990, P3H3, ALG3, SLC44A4, AC018761.2, PLPP6, NRSN2-AS1, COPS4, FAM111A,
CFAP144, MCEE, THUMPD2, PCSK1N, LINC01022, LOC105378933, MYH9, ENSG00000234350, ENSG00000219993, ATR, ECHDC1, DBIL5P, PDE8A, PELI3, H1-0, CAPN7, CNBD2, RADIL, ENSG00000228737, ARF5, RNF187, ESAM, AC025262.1, MED24, AAMDC,
PRSS22, HS2ST1, SPRED2, PCGF3, GOT2, BZW2, NPHP3, SGSM1, AC012313.9, TEX48, AKAP1, CDH23, SHARPIN, MYH11, NDUFV1, LOC105372480, ENSG00000224311, SCAP, COPA, ATXN1, PTCH1, IGKV6D-41, ORC2, SAXO5, MRPL16,
KRT14, CFAP74, PRKAG2, SRFBP1, LOC124902888, AC245052.1, TMEM134, FXR2, CELF1, SCN3A, RAB43, DCUN1D2, EIF1, MGST2, SLX9, NCAPG2, TSLIG3C, TAB1, TMEM254, SSNA1, CADPS2, RFXANK, ZNF581, PSMC2, C5orf47,
ENSG00000254333, NDUFB3, SH2D6, SLC35B1, TRIP6, LRIG1, ZNF16, SPAG1, STX16, ZSCAN22, REG4, ZNHIT3, SNHG11, LSM4, STYK1, AC092944.1, PTK7, OTOP2, ZNF549, LIAS, BRINP3-DT, TSHZ1, BFSP1, RSF1, AC004825.2,
PTDSS2, TUBA1B, SAP30-DT, ENSG00000256725, EPS8L1, YARS1, IPO9-AS1, B3GLCT, EML2, ENSG00000259054, FBXO17, NEURL3, NR1H3, YTHDC1, CASC11, EFNA3, ELMO3, COA6, PSMD1, NDUFC1, RMND5A, ARID2, FASTKD5, XPOT, ENSG00000255045,
PMS1, POLR1C, LEPR, TK2, TRGV3, ERCC6L2-AS1, SIPA1L1, MAN1A2, SUV39H2, CEACAM16-AS1, TRIM41, TMC4, CDC37, LINC02615, ENSG00000260443, LINC01149, CA2, ZNF3, PFKFB3, U2SURP-AS1, FBXO28, TSC22D4, CCM2L, SLC39A13, ENSG00000280194,
CDAN1, NAA80, CLASP2, ENSG00000259354, AC068389.2, TLCD1, TMEM63B, ZNF616, YIPF2, CCN1, AC090527.3, FDXACB1, RAC3, MAP7, CPOX, ENSG00000272772, BCL7B, ULK3, SMG1P1, PEX11B, TRMT11, STX16-NPEPL1, USP7-AS1, PDE2A, ENSG00000202360,
IGFBP4, SARS2, MSMP, DENND2C, SPTSSB, THAP8, UBE2W, SAC3D1, TMCC2, AC245884.8, SDE2, BAIAP3, RFX3, ASAP3, RND3, R3HDM2, EXOSC3, CDH26, FCHO2, ENSG00000260007, LOC101927896, LRRC46, HOXA4, VPS37D, STARD3,
ZNF646, C8orf33, PPM1H, SLC22A16, EXOSC6, HEBP2, GPR156, IRF2BP1, LZIC, CLTC, BCL2L1, ATG7, STAU2, SPESP1, FCSK, FANCD2, ELMOD2, MCM3AP-AS1, SPINT2, PKD1, MBD2, AC099343.2, SESN3, CYREN, NFKBIA,
ATAD2, LINC00339, PITPNM3, ASPHD2, ENSG00000234076, RDH13, TVP23B, UQCRC2, GLB1L, CAP2, LRRC49, GBF1, MRPS18C, ENSG00000226747, ACVR1, NECAB2, KLF16, LNCTAM34A, POLQ, HDAC2, XPNPEP2, AFDN, DCLRE1B, PLEKHM3, MIA3,
ENSG00000276991, MLXIP, PINK1, BTNL12P, EMG1, ISY1, AP001922.6, CDK14, CNTNAP1, TTC36-AS1, JRK, AGO3, CD200, PXMP2, TDRD7, GLI3, NUP155, USP19, ENSG00000273571, UBE2E2-DT, RMDN2, ARHGEF17, ENSG00000233008, GNL1, RTN4,
STK35, EIF3B, RADX, FXYD2, CCDC9B, AC128709.1, OVOS2P, GNRHR2, PDSS1, KDM8, BMS1, EIF3F, ENSG00000248925, SLC29A4, ACTN2, RPL32P27, LINC00896, ACCS, CXXC5, UBE2V1P4, ERBIN, PPP2R5A, ZFHX2, RGS10, NDUFC2-KCTD14,
KDM5A, MRPL40, CRTC1, HTR1A, U2SURP, LRP3, AC010319.3, NPAS3, PPFIA1, TBX10, MINCR, NEO1, HIF1AN, DAP, TBL1X, RDH10-AS1, ADAM11, LINC01703, CAPNS1, ATP1B3, RNU6-1309P, MIPEPP3, RPRD2, AL137078.1, COA6-AS1,
ADAMTS9, ENSG00000272205, ENSG00000232202, CDON, PAQR4, LINC01562, STUM, SLC4A1AP, DCTN6-DT, STK11, THAP2, GMCL1, STOML2, ARFGEF2, C17orf75, RNF26, LINC03146, MIR3665, CSTF2T, UBXN6, PBX3, RBM39, GSK3B, CDIPT, ENSG00000273269,
SNED1, ENSG00000280161, AMBRA1, TICRR, PPA2, ENSG00000227492, AL121944.1, EHMT1, CDK5RAP3, LDB1, SURF6, OAT, RMND1, SCN8A, ZNF319, C2orf92, TRIM29, ZNF696, AC233992.3, HEATR5A-DT, LINC00863, RABEP1, PIK3R2, DMXL1, AL592071.1,
PLEKHJ1, ITGB3BP, ENSG00000279886, ENSG00000263809, ENSG00000264920, PPP1R11, FAM76B, RUMY2, CCDC124, ENSG00000254692, SGK1, AC027307.1, C19orf12, C2CD5, ENSG00000255552, SLC24A3, TMSB15B, RRP12, AKAP1-DT, RBM3, AL355482.1, ENSG00000267986, DLG2, FAM228B, SLC4A2,
CEROX1, ENSG00000267110, ENSG00000260404, SNX18, PHB1, ACP2, NUP42, PLS1, ZNF395, PCCB, FAM241B, CCNQ, BMS1P4, AC023300.1, NHSL1, ZBTB37, PPM1L, EAF1, TRMU, ENSG00000224816, ERFE, MLLT1, MSMO1, DPH1, RPL18A,
NDUFS7, CSTB, KCTD8, ANKRD36B, TMEM203, TFDP2, ATP6AP1, TRGV7, LINC03057, COL6A1, BRIX1, LRRC37A5P, HASPIN, LTA4H, MIA2, ERCC4, ENSG00000166272, SMG7-AS1, LRCH4, KANTR, ATE1, INSYN2B, PLD6, PPP5D1P, STK32C,
TMEM208, TMEM129, MLEC, PLXND1, POLE4, ZNF558, FBXW2, ELOC, HSPA2, CRLF1, LINC01270, AC009292.2, ARHGEF12, ENSG00000205534, AC244394.2, MYO3B-AS1, SLC15A2, ANKRD13A, MBD3L1, CERCAM, MECR, LIN9, MIR4497, NPHP3-ACAD11, H4C12,
AC108868.2, UBOX5, HYOU1, MRPL11, ENSG00000245958, PFN2, STOX1, CPAMD8, SMNDC1, METTL2B, SLC44A1, MRPL30, FAM227B, INPP4A, SLC30A6-DT, ZNF554, SLC16A2, ENSG00000230216, SYBU, RAB33B-AS1, COMMD1, LIX1L, PSMB1, EOLA1, IFT46,
AURKA, ENSG00000259215, ENSG00000256514, ENSG00000255054, LTBP2, LRRD1, ENSG00000261886, DGAT1, ENSG00000228624, UBE2L6, ANKMY2, KLK1, ALG10B, SORBS1, H4C3, OSER1-DT, LOC101927468, ARID4B, VPS9D1, ATP5ME, ENSG00000260702, APBA1, ATP6V1G2-DDX39B, ORC4, HIBCH,
DDX19A-DT, ANP32A, TPRN, SLC7A6, ZSCAN30, PALB2, RBBP5, PDGFB, TEX2, ENSG00000259522, BCL2L11, ARRB1, MEF2C-AS2, XXYLT1, FBXO34-AS1, TRAF6, URM1, EXD3, RSRC1, PCDHAC2, GNL3, AC009093.4, BRAP, CAP1, FBH1,
CDK5RAP1, SH2B3, PTPRA, RAB7B, QRICH1, KRAS, AC064807.3, POLR1G, NTNG2, HYLS1, ZBTB11, TMEM60, ATG12, SMARCD2, HEYL, AGAP3, ARHGEF19, PRDM4, TMEM87B, VPS26C, ENSG00000188223, RALGPS1, MRPL10, SENP8, RHBDD3,
ERGIC3, ALKBH5, CDK12, SLC38A6, PRR5L, UBE2Z, IPPK, MPHOSPH10, PFKL, BCL7A, AL132801.1, PRRC2B, NEMF, PIAS4, STYXL1, LOC124904917, DIAPH1-AS1, MALAT1, PGAM5, RFX7, ZNF565, RAB37, RAE1, ZFAND2A, LINC00574,
AC015795.1, LINC01399, ENSG00000223508, ENSG00000233806, FGD6, ZC3H14, SWT1, PARK7, REXO4, EIF5B, NOXA1, GFI1B, SRI, ENSG00000279602, PRO1804, ENSG00000225981, SLC24A1, SEC22B, TMEM69, FUBP1, SDC1, CFAP91, ENSG00000255568, UBXN11, NCOA2,
KLF10, ZNF687, ZNF569, ENSG00000225510, LRSAM1, THAP11, SLC25A25, NOTCH3, FBXW9, FBXW11, RIC8A, TOMM40L, LINC01503, VEGFA, UFC1, ENSG00000258957, BMP1, MARCHF6-DT, HIC1, ENSG00000270775, MACROD1, PSD3, TMEM41A, SPATA33, METTL13,
NR2F6, DUSP13B, ACSS2, RAB5B, CCDC177, WDR83OS, ENSG00000248503, TUBG2, CCDC144A, RBM28, FKRP, KCTD3, ENSG00000264057, NECAB3, CUL4A, SYMPK, BAIAP2, BLTP2, ADPRHL1, AP000640.1, FAM76A, MAP3K9, ENSG00000258446, ENSG00000260678, ENSG00000253669,
OVOL1, LINC01128, HCG25, ARHGEF7, SLC35A3, RTN1, TNFRSF8, NIP7, DTWD1, C1GALT1C1, MTOR, ZC3H6, NYAP1, AC010761.6, CT45A10, LCN8, EARS2, CYP2R1, SDC2, TRPV2, PNKP, WDR73, RAB5C, ENSG00000254699, PSMB7,
WNT10B, HSD17B1, TUBA1C, MMP15, TFEB, GHR, DNAJC18, EIF4A2, HEMK1, TMC7, RGMB, AC092807.1, STRBP, MTMR4, MDM4, NLRX1, ESYT1, ADCY6, ENSG00000280426, TMX3, ANKRD20A5P, RABGEF1, CALM1, ATG101, ENSG00000261071,
PMPCB, WBP2, METTL9, FAM193B, AC106874.1, RNA5S17, NIF3L1, ALKBH3, LINC00229, TMEM222, TOP3B, ESS2, UBE2R2, TDRD3, ZNF101, HS6ST3, KNSTRN, EIF3J, CCDC97, MTFR1, ENSG00000276919, ZNF619, CEACAM19, POLR1B, SNORA13,
NCAPG, KCTD14, TRIB1, LOC101927793, UNKL, PPP6C, UBLCP1, ENSG00000204121, TRAK2, PABPC1, FGF18, ALDH1A2, TMEM179B, ARC, SMARCD1, S100A13, LYPLA2, CRYZ, SYT17, CAPRIN2, IREB2, ABT1, SMPD4, DNA2, DDX46,
NABP2, GLT8D2, NDUFC2, POLR1F, EIF4G1, NKAIN1, UBE3C, LOC107984948, RFC4, AL356488.2, CGGBP1, BCAT2, CCN2, FIG4, NUDT9, PRIMA1, H1-3, SDR42E1, AC145285.3, MFSD1, ENSG00000197536, CRTC3, ZNF165, TBC1D1, LRFN2,
SMARCAD1-DT, VEZT, ADGRB1, FAM220A, LINC02453, IRAK2, ABCD4, ARHGAP22, BAG6, TRBV8-1, RNF185, IER2, NR6A1, CRYBB2P1, HUS1, ENSG00000260249, SGSM3, MIR7-3, MND1, REV3L, HYAL2, SEM1, MIR193BHG, ENSG00000100101, TPRKB,
SLC39A3, LINC01635, H1-2, TACC3, MTR, CDK9, TAF1C, SENP7, UROD, PSCA, SCAF11, RPL37A-DT, ENSG00000176124, RAD54L, TRAPPC9, ZNF227, TRUB2, TPK1, TMEM178B, SOX8, NCR3, KCNB1, MRPS23, TPD52, ZFHX3,
PDS5B, IGHV7-27, GINM1, RPL26L1-AS1, AL080276.2, AP001160.3, MYLIP, PRR18, ENSG00000197943, RSPH4A, TNFRSF10C, RPA2, HIVEP1, MCOLN3, MPZL3, CMTM3, RN7SL813P, TFAP2B, ENSG00000246982, GOSR2, CSTF2, LINC02168, ELN, CAV1, DCP1A,
UNC5CL, COL6A3, LINC01990, EEF1D, ENSG00000245059, CHST15, MLF2, CRAT, AP4B1, EOLA2-DT, TCEA1, HNRNPF, SMIM22, SEC11A, ANKEF1, KRTCAP2, YIPF3, UFSP1, BMS1P4-AGAP5, DDX39A, HCG15, LOC105370532, LRFN3, GCA, IGLV3-32,
COX8C, RAP2C, RIOK1, ZBTB12, KCNH2, LOC124904795, BSG, METTL25, ENSG00000258655, TSLIG3B, ALKBH2, POMGNT1, CCDC102B, Z99774.1, CIITA, ZNF20, REXO1, RFX4, G2E3, REST, SCP2, UBTD2, ENSG00000255236, ZCCHC4, ALDH3B1,
PSMA1, RAD51C, PAWR, DPM2, LRP6, TRBV20OR9-2, AVL9, TMEM120B, AHSA1, RNASEK-C17orf49, MED6, DCXR, MAN2A2, FGF12, AC006960.3, HIVEP2, RN7SKP297, GNA14-AS1, PBX1, APOM, ABCA2, ENSG00000235021, HOXA5, PPP5C, NUP153,
E2F2, BMPR2, TMEM245, AL121761.1, SLC25A23, GSK3B-DT, CCR10, WDR43, KCTD5, MFAP3, HIRA, UTS2B, DNAJB1, PIP5KL1, ENSG00000257830, INO80C, TRIM21, PSME3, PIPOX, TRAK1, PRMT5, COX16, ENSG00000215154, MARCHF9, CLSPN,
ENSG00000259474, ACKR3, ENSG00000279901, CKB, BRWD1, MRPS31P5, ZKSCAN3, ARPP19, SCO1, LAMTOR3, TRPV4, KNOP1, MCM6, LINC00609, USF3, AL353708.3, AC121338.2, GANC, TAF1B, ITGB2-AS1, USE1, CIART, BAIAP2L1, THAP9-AS1, DBNL,
MYH9-DT, ZSCAN16-AS1, CTSV, ZFP3, ANKUB1, XYLB, SLC35F5, ACBD3, NDRG2, INTS2, POLE, ACTN3, SIRT3, PSMF1, MAP3K8, C8G, AC003102.1, ZNF780A, CCDC86P2, NR2F2, PTOV1, DNAJC7, CHD4, ZNF674, RPS15,
FIRRE, LINC01547, TRIM35, GGT1, DST, NTSR1, ENSG00000064489, INO80B, ENSG00000267261, RNF6, NRIP1, CACUL1, POGK, AARS2, ZNF622, ZER1, FBXO7, RAB40B, ENSG00000234688, CRYGS, AL034548.1, LRRC8C, KIF3A, ARSK, CCZ1B,
NFIC, NR1D2, LINC00629, NEK2-DT, NDUFA5, CBR4, SERPINB8, POLR2K, FABP5P3, PIM3, TBC1D14, TXN2, TRGV5P, MAML3, AC034102.3, MIR6853, INPP5F, IL34, ANKRD24, FOXP4, REPIN1, ENSG00000227141, PFDN5, CACYBP, AMPD3,
ENSG00000275386, CHLSN, CEACAM7, LAMTOR5, NDUFS2, SDR39U1, RBM34, RELB, TMEM106C, ZNF620, KIF4A, RNASE10, AGL, SRSF2, ERMN, CD8A, FXYD6, RPL23AP79, ATXN7L3, STK17A, ASNSD1, RSPH3, HYCC1, RTN4RL1, KSR1,
PCDH1, SLC25A53, ENSG00000245552, TTC4, AC008667.4, ENSG00000177418, AHCY, HYAL3, EID2B, ENSG00000256984, ZNF775, CNGB1, CYB5R3, CCDC59, BLTP3B, NLE1, BCL3, FIZ1, WDR25, DENND3, SLC9A1, KDM3B, RPS3, USP39, RAB4B,
INO80D, ENSG00000183586, MIR5189, STC2, STRADA, CTBS, WDR83, AP001269.4, IGLV3-19, TDP1, NUDT1, ENSG00000272459, TTC23L-AS1, ENSG00000228782, WDTC1, ADGRE2, SMARCAD1, LCNL1, CCNB3, PIP4K2B, ZEB1-AS1, AMPH, SOCS5, ROBO1, LOC105372295,
INTS5, AC012358.3, DDX1, EEF1G, CFAP65, PPP6R3, RNF11, MGRN1, TIMM9, ERBB3, ENSG00000262990, SRGAP3, CREM, WARS1, LINC00937, ZNF787, YIF1B, ENSG00000233825, CASC3, FOXN2, DUSP16, DSTN, TP53I11, STK36, ENSG00000258924,
TPRA1, AC003965.2, BZW1-AS1, TBX3, SEPTIN1, HDHD5-AS1, ZNF860, CRYM, IRAK4, RUVBL1, IRX4, EEF2K, NEDD1, BIRC7, PDGFA, SEMA3A, RPL7L1, LHX4, PEX1, MDH2, SLC12A5-AS1, KIAA0825, CFAP20, INO80, LSM5,
DRAP1, METTL27, C2orf68, C9orf152, FMO4, TESMIN, TRIM11, ZNF48, MINK1, IRF2BPL, DHH-AS1, RMP24, TNKS2-DT, ARL6IP6, SUZ12, ENSG00000279446, SDAD1, ENSG00000248161, THUMPD1, BICRA, TNPO3, ENSG00000258999, CES5A, ENSG00000267395, RGMB-AS1,
HINT3, INPPL1, ZNF329, ENSG00000234261, AL356859.1, PEX3, MRPL51, KIAA0586, LRRC3-DT, AQP7, RESF1, MAPKAPK2, MC3R, PPP1R13B, CACNA1A, BCAS4, CDC42EP4, ENSG00000251298, BTK, CFAP68, C11orf86, ENSG00000259053, TEX10, CIMIP5, LIG4,
IL13RA1, EXOC3L4, MCM7, DYNC2H1, ENSG00000257808, EXOG, NBN, ARHGAP5, NONO, RN7SL3, ENSG00000255267, AMER1, LOC101927344, ENSG00000259164, ARID3B, ENSG00000158169, RNU4ATAC18P, ALKBH6, TRGV2, AZI2, PSG8, AL109945.1, LEPROT, BCL6, OCRL,
RNU4-15P, RAG1, MACROD2, PDCD6, NCOR2, BZW1, TTC34, SEL1L2, LINC01285, AC099681.2, DPP3, LRRIQ3, TNRC6C-AS1, CLK2, NAA20, AC005519.1, FSIP2, ENSG00000255254, PEG13, NDUFAF3, CGB2, IL17RA, ARID1A, ADAT2, ENTPD3-AS1,
SLC9A6, EDC4, ENSG00000148362, GBA2, ATP6AP1-DT, ENSG00000259467, NSL1, SMU1, ADRM1, ASAH1, TYW1, TM4SF18, TSN, PAN3, STOML1, SOX6, BMP4, ATP7B, SAMD11, ENSG00000271109, HNRNPL, RCAN1, TUSC1, ENSG00000258457, AC007834.1,
ATP7A, IER3, BRF1, MIR9-1HG, MRPS33, ACP3, MRC2, NKAP, LINC00881, AC126773.6, TNNT1, LOC127814295, CAB39, TONSL, AC092720.1, ZNF740, RIMKLB, AL138762.1, CDCA3, PNRC1, ETV2, RPS4X, FAM222A, POLD4, POMT2,
ABR, CCDC77, RASGRF2, TUBB4B, COQ3, SEC14L1, NXNL2, SPRY1, ING4, ZNF70, AC008522.1, USF2, AAAS, TCF7L1, ACTA2-AS1, TAS1R1, LRRC19, MIR7153, ELMO1, ARHGAP4, CCNG2, MTPN, H1-5, ZFAND3, ISLR2,
FAM8A1, HRCT1, ESRP1, ZNF354A, FAIM, RNF216, MFSD12, ENSG00000260493, HDAC11-AS1, SEPTIN7P13, LRP4, HDAC11, TMBIM6, FBXO46, COIL, RRBP1, DPAGT1, GOLIM4, ZNF629, TMCO1, RCHY1, CHPF, ZC3H12A, HTT-AS, RPL26L1,
WDR36, TMEM121, SAR1B, SMG7, SNAP47, CDC42BPG, PCBP2, CLK3, CSF2RB, PRPH, ENSG00000278893, RNLS, B4GAT1-DT, AC005972.3, ZMIZ1-AS1, PTK6, CYSRT1, AP4E1, ZNF419, MTNAP1P1, RAPGEF1, NRSN2, YKT6, PARAIL, TMEM229B,
UBE2QL1, MRPL38, SELENOH, GLI1, SOCS4, WEE2-AS1, ENSG00000273674, ABCA17P, ADCY6-DT, CABIN1, EMSY, GTF2H4, PSMD11, MYCL, PTCD1, LRP1, ENSG00000253865, ENSG00000228791, FCRL4, PEX16, BBX, ARHGEF37, ENSG00000229539, ZNF770, MIR6815,
HEY1, VPS45, TIGD1, NDUFB7, MPG, TRGV1, RLBP1, EXOC2, MIR7-3HG, ADPRS, TMEM248, EIF3H, ENSG00000265008, HMGXB4, PRKCI, RNF14, ENSG00000269388, TNFRSF21, UCP2, MGAT1, VAX2, JAG1, KMT5B, COL4A6, PGBD2,
ELL3, MICAL3, IKZF4, WDFY3-AS2, MSRB2, HEXIM1, AJM1, USP11, TEAD2, GRAMD1C, TTLL12, SATB1, OPRL1, TBC1D5, STARD6, RORC, PBRM1, RNU7-27P, MIR4421, BANF1, NPR1, ENSG00000259826, PHF19, MAP4K3, SCAI,
SNORA17B, Y_RNA, GDF15, SNRPA1, TREX2, SON, RRAGA, TAF3, MMP16, PJA2, AC134312.4, AHNAK, RRP9, TAFA2, UBE2I, WDR13, DHDDS, RNASEK, ZNF687-AS1, ZNF205, RNF214, POLR2J4, HNRNPD, MIR1302-3, LOC101928796,
C1orf21-DT, ENSG00000266155, ENSG00000223398, TTPAL, ENSG00000272282, BORCS8, ANKRD10, ACER2, SP3, ENSG00000234928, PSMG3, FGF8, HLA-DMA, ERVMER34-1, ENSG00000228616, MCTP1, AL139035.1, RBPJ, ENSG00000261485, UBE2D3, ZNF408, XPO7, MEGF10, RRS1, THOC6,
BARX2, NRTN, ZNF271P, MAP4K3-DT, ENSG00000228903, ENSG00000227790, ENSG00000225978, ENSG00000272250, PLPP3, MIR5188, C1orf210, TOP2B, MIR7155, ZNF639, PSMA7, TEDC1, ENSG00000272617, DNAJC2, COPS7A, CCER1, SLC2A1-DT, TSHZ3, ZKSCAN8, PRKAG1, TRIP12,
KCTD1, RPL27A, DNAJC5, TRMT61B, RABGAP1L, PHPT1, ANAPC5, DDI2, BAG3, ESRP2, ITGA3, VPS25, DDX3X, ENSG00000245910, SYNE3-AS1, HSPA9, HELQ, GEMIN7, CA11, CCDC144CP, AC009509.2, AC015813.1, RAB7A, ARL6IP4, ENSG00000283590,
DMAP1, TATDN2, ACVR2A, AP000757.2, RAD1, ERICH6-AS1, LINC02029, THAP10, LAS1L, HLTF, ABCC5-AS1, LSP1, EVI5L, AC087752.3, UBAP1, ODF2, PCID2, ENSG00000224366, SPIRE2, ITGB1, COL4A5, AL355994.3, DYNLL1, CALB2, H6PD,
MARK2, AC020765.2, RNF43, ENSG00000277013, FNDC11, LOC100996660, ZNF418, STX10, EXTL3-AS1, EIF4G2, ZEB1, BAD, MTAP, NOL11, CSK, FGD3, NOSIP, FAM229B, NEK7, CCDC106, NAE1, MIR770, MIRLET7IHG, SLC26A2, RNF115,
EPC2, ARHGAP45, ZNF432, POLR2G, METTL15, PAFAH2, FZD2, MDM2, CARD10, MXD4, TUBE1, KANSL1, SENP1, LINC02458, SPART, PHF21A, ZNF850, GOSR1, NCOA7, CENPA, AC005342.1, SF3B6, KIFC3, RGS17, SS18L2,
SALL2, HOMER2, SNRPB, ENSG00000266527, SMPD1, BLTP3B-DT, SRP68, PLEKHA8, RPS20, ENSG00000227482, ENSG00000279613, ICMT, IGLV1-51, SELENOF, FCMR, NAGLU, HARS1, LOC124904695, AC098828.2, MSRB3, ACOT13, GSC, AC074044.1, UBIAD1, NFKB1,
TMEM87A, CDCA2, AL133551.1, ASB6, MARK4, PPM1D, ENSG00000249650, STN1, MAF1, TMED7, TMC6, PDIA6, PCBP1-AS1, DCPH1, PDE6D, PRELID3BP5, PFDN6, MCOLN1, SP7, C1QTNF6, ACVR1C, ITGB4, FAM13A, MSL1, JMJD4,
LINC02236, KMT2D, MRPS17, TRAM1, ECT2, CDHR3, CCDC85C, ZNF440, SEPTIN7-DT, LINC01354, XPO6, ENSG00000280671, NR2C1, GRIN2A, E2F4, ARHGEF2, CENPT, ENTPD8, COQ4, ABCB6, TLN1, PAIP2, TTBK2, MLLT10, PCOTH,
GTPBP3, ENSG00000277830, SPINT1-AS1, ENSG00000258677, POC1A, TSC22D1-AS1, KCNT1, NHLRC1, ATP6V1D, LINC00536, C19orf53, TMEM108, SPSB3, ENSG00000279259, PALS2, HNRNPA2B1, ENSG00000232104, PIM1, RNF8, MAN2C1, ZNF778-DT, HMGN1, SNRPD3, PPIL3, LOC124904542,
AL645939.4, MRPS22, SLC35A1, SEPTIN7, ENSG00000233547, ZNF530, ENSG00000279840, CRABP2, SFSWAP, LINC01145, MRPL46, TPI1P2, LINC01849, SAMD4B, NSRP1, AC104695.4, PEX5, CREB1, LPIN3, PRDM8, MARVELD2, ATXN7L2, AC106028.2, MRPL13, AC009133.4,
UBTF, ARL2BP, RNF216P1, ZFAT, SLC4A5, PLRG1, SMG8, DDX24, TATDN3, ATG16L2, ENSG00000255508, C1QTNF1, LOC105372710, ENSG00000266929, RBM48, NBPF15, PSMB9, ECI1, TBX1, HNRNPDL, UPP2, FAM131B, ENSG00000262633, RCOR1, ASIC1,
WWTR1, MORC2, SPACA6-AS1, PSMG3-AS1, CBL, SPTSSA, MKRN1, CEP57, ENSG00000236352, NME4, LMBRD1, IL12A, ZNF561-AS1, RPL12, PGS1, DDX17, CKS2, ICE1, INTS1, VPS72, COBLL1, AC211433.2, L3MBTL1, TRIM44, PIH1D2,
CHD6, ANXA4, CTHRC1, ZNF850-DT, HIKESHI, AC020661.4, ENSG00000281808, AC093249.2, SLC39A11, TRAM2-AS1, AP4M1, ZNF568, AC140725.1, SLC2A1, LOC100506235, LACTB2-AS1, PKM, MRPL28, RHOXF1P1, VTI1A, ENSG00000260927, REX1BD, DCTN6, DDX18, MIR34AHG,
ENSG00000253445, NPDC1, SIRT6, CMTR2, U2AF1L4, AGTPBP1, NBPF25P, NCEH1, STK11IP, VIRMA-DT, BAG1, ALDH18A1, TACO1, TMEM30A-DT, ADORA1, NFKBIZ, MUCL1, RHOF, RAB3IL1, ENSG00000276302, COPS7B, USH1G, GNB2, ZKSCAN5, RPS3A,
DNAAF3, BHLHE40, CCDC88A, ZNF596, ENSG00000224358, RIPK4, DCAF16, LOC105372430, GRB2, NUB1, ENSG00000279063, HNRNPH1, TAOK3, FAM225B, NQO1, ATXN10, IL7, ENSG00000256206, RGS5, PRADC1, CKAP2-DT, CRBN, NUDT12, ENSG00000231240, LFNG,
PHB2, KDELR1, CCDC28A-AS1, BACH2, GPN3, ZNF768, LGI4, ZNF598, AC025766.1, CPVL, FAM133B, SAGE1, VPS16, CRHR1, AC133550.3, NFIA, PLCB2, FOXJ3, ASAH2B, STMN3, ENSG00000276089, ATF6-DT, ZNF580, GART, LHX6,
TMEM65, PFKFB3-AS1, SCYL3, TBC1D2B, VIM-AS1, EXOSC4, TRAV12-2, TJP3, FPGT, USF1, TBL1XR1, LRRC47, ARSA, STX18, DHPS, AC022098.4, PKP4-AS1, PRRT3, LOC284788, CWC27, MRPL1, MEF2A, ICMT-DT, LINC00620, TM2D1,
SPTBN4, PRKAB1, HNRNPU, ERICH6, PIP4P2, CARD19, SNAPC5, ENSG00000254929, PDGFRA, AL020996.1, AC022146.2, HOXC5, USP49, ADAMTS17, NUDT3, MNMIP1, GALK1, C16orf46, PDK3, UQCC1, PTCD3, SKIC3, FIGN, ENSG00000231991, TIMM10B,
SLC75A1, CASC9, PAK5, ANKRD54, AP003128.1, SEZ6L2, GATAD1, ENSG00000229931, POLR2J3-UPK3BL2, EGLN3, ENSG00000262539, AC068385.1, SPEF2, TUBGCP6, GVQW3, CYP20A1, LINC01089, AP001062.2, PIGQ, GOLGA1, ENSG00000251131, PEX13, TMEM128, ENSG00000215878, PPM1F,
ADM, SPOCD1, ZNF572, DUSP23, GTF2H2C, SRP19, ENSG00000253455, ISG20, GABARAP, RNF130, GEMIN4, COPS9, AC020978.4, ENSG00000004866, PNPLA6, ENSG00000270344, RAB18, GPR173, BARHL1, RIF1, C1RL, AC100797.1, AC010761.5, EXD2, MOB4,
DENND4B, ZNRF1, PPDPF, ERLIN1, TRAPPC3, TIGD3, TNKS, MAFA, GALK2, GAS5, IK, SELENOW, TAP2, G6PD, LOC101927572, KLHDC10, C1orf216, AP001972.4, ELK4, YWHAZ, MITD1, BX284668.6, ATL2, PPP2CB, ENSG00000245322,
TTC21A, FGGY, CCT4, ENSG00000230091, AC118553.1, WASH3P, ENSG00000261717, PLSCR4, ENSG00000274430, EPC1-AS1, ZNF254, LUC7L2, AC008734.2, FAN1, EXOC5, LPP-AS2, AC008738.1, PTPN18, TAGAP-AS1, CCDC127, ANAPC2, SLC39A9, RNASEH2C, SLC35E4, LOC124900192,
LOC101928053, SMG1P5, H1-4, ENSG00000251445, CASTOR2, AZGP1P2, S100PBP, OPA1, NQO1-DT, ABCC10, HNRNPM, PCDHB10, SUGT1-DT, NDUFA2, POM121L2, GALE, CFLAR, KIF1B, CDK13, OR1X5P, MYO18A, ENSG00000225511, CYP51A1, FKBP3, CREB3L4,
ENSG00000249216, ENSG00000260213, VASP, SAXO1, CPNE5, AHCYL1, PIGL, ENSG00000235214, ENSG00000271853, DNAJC16, RAB5IF, PCNA, SLC29A3, CNST, GRK2, IQSEC1, LRRC3, ZKSCAN4, AC012366.1, ZNF212, CGB1, PLA2G15, ENSG00000226881, PGD, ENSG00000279271,
MECOM, AC011498.1, ATP6V0CP3, ENSG00000250264, RCOR2, DMKN, PPP1R12C, WASF2, GPHN, ENSG00000258674, AC018653.1, CDK2AP2, ENSG00000159216, PCSK2, STARD10, ENSG00000272438, FBXW8, ETV4, QTMAN, CLOCK, ENSG00000260173, AC024267.6, TRIB3, AL162258.2, COG8,
ENSG00000267733, TUT1, VIRMA, SNX16, ENSG00000279212, ARMC7, HNRNPA0, CCT7, ABHD14B, RHPN1-AS1, EPN1, MAP3K13, PHKA2, RASGRP3, CAPZA2, SLC39A7, PDCD2, EPCIP-AS1, ENSG00000279394, ABCG4, RBMS2, GPR162, EXPH5, SPAG4, RRS1-DT,
DAGLA, AC023302.1, SLC39A1, OSBP2, PRPSAP1, SYCE3, SIX4, DPYSL3, AC002456.1, THRB, GLRX3, ANAPC16, ENSG00000204422, CYP51A1-AS1, PXN, ZNF76, EIF2D, ENSG00000225880, H4C6, KANK2, ZXDC, KCTD9, RAB12, ENSG00000272662, WDR37,
USP22, COMTD1, ENSG00000273345, DHX8, CHTF8, AC025048.1, LTB4R2, ZNF605, CLPB, AMMECR1L, OXNAD1, GAB1, NSUN6, ZNF721, PCNX1, VARS2, BRPF3, TRPC4AP, CCDC71L, STK16, ENSG00000215067, KANSL3, PPP2R2C, SEMA6A, CDH15

Factor: ZNF444 (zinc finger protein 444)
